# GO0003708 retinoic acid receptor activity

Organism: Homo sapiens
Source: miEAA, miRWalk GO mature

microRNAs (10):
hsa-miR-125a-5p hsa-miR-423-3p hsa-miR-182-5p hsa-miR-218-5p hsa-miR-335-5p hsa-miR-124-3p hsa-miR-138-5p hsa-miR-16-2-3p hsa-miR-320c hsa-miR-615-3p
